# abnormal cilium motility

Organism: Xenopus tropicalis
Source: Xenbase phenotype annotations

Abnormal cilium movement.

Genes whose perturbation gives this phenotype (2):
- cfap45 (cilia and flagella associated protein 45): morpholino injection PMID:37172641; CRISPR PMID:37172641
- traf7 (TNF receptor associated factor 7): morpholino injection PMID:37043537; CRISPR PMID:37043537

Identifier: XPO:0141975
